NASH GSE24807
Homo sapiens, Enrichr library Disease Signatures from GEO down 2014

Study: GSE24807
Set type: genes differentially expressed in disease samples or models against controls
Resource: http://www.ncbi.nlm.nih.gov/geo/

Genes (300):
AASS ABCE1 ABLIM1 ACSL3 ACSL5 ACVR1B ACY1 ADCY8 AGAP1 ALG10 ALG13 ALPK3 AMTN ANKRD34B AQP3 AQP7 ARHGEF5 ARL6IP4 ARMH2 ASAP3 ATF4 BABAM2 BAG5 BARX2 BCAR1
BHLHE23 BLTP3B BOP1 BSCL2 BTBD1 BTBD8 BTN2A2 C16orf78 C19orf38 C2CD2L C8orf76 CAB39 CACNA1D CCDC33 CD276 CDC34 CDH15 CHFR CLIC4 CLIP1 CMPK1 COL17A1 COL2A1 COPB1 CPNE8
CSRNP1 CTRC CXCL3 CYB5B CYP27B1 DCAF6 DCTN4 DDX1 DLGAP1 DNAAF10 DNAJC3 DYNC1LI1 ECE2 EEFSEC EIF2D EIF4B EIF6 ELF3 ENDOG EYA4 FAM227A FBH1 FBXL5 FGF12 FGF7
FOSL2 FOXO6 FTSJ1 GABRD GALNTL6 GEMIN4 GLP2R GMPPA GNAO1-AS1 GNL3 GPR119 GPR149 GPR6 GRAP H1-9P H2AC16 HCN3 HELQ HHLA2 HINT2 HMGN3 HOXB8 HPCAL1 HPS5 HSF4
HSPA4 HTT HYPK IARS1 IER3 IFNA14 IFRD1 IFT27 ILF3 INKA2 INTS8 IQCH-AS1 IRAK4 IRF2 ITGA3 JAG2 JARID2 KBTBD13 KCNE5 KCNQ5-IT1 KLF9 KLHL25 LAT2 LCN2 LDHB
LGALS14 LGALS8 LHPP LIG1 LIPF LLGL1 LLPH LOC100128816 LOC100129029 LOC100130691 LOC100132790 LOC100134368 LOC100506746 LOC100506851 LOC150051 LOC93432 LSM14A LUM MAGI1 MAT2A MCU MED28 METAP2 METTL5 MID2
MRPL11 MRPL42 MSL3 MT2A MT3 MVD MXD1 MXRA5 N4BP2L2 NCLN NDUFB4 NF2 NFATC2 NFYC NLGN2 NOVA2 NPAP1 NRAP NSUN3 OCM OGG1 OPHN1 OPN1LW OPN1SW OR2D2
OR2T8 OR7E14P OR8B12 OR8I2 OTX2 PAK5 PAK6 PALM2AKAP2 PANK4 PBX4 PCMTD2 PCSK7 PGBDF PHEX-AS1 PHF2 PHLDA3 PIH1D1 PIMREG PITX2 PKDCC PLIN3 PLPPR2 PNP POLR3H PRAMEF12
PRDX2 PRH1 PRMT3 PRP4K PSD3 PTGES3 PTRH1 PUS7 RAB3GAP2 RAPH1 REPS1 RFX1 RIN2 RNMT RPA2 RPP38 RPS21 RPS27A RSPO2 RTP1 RUFY2 SAMD4B SDC1 SELENOH SEMA5B
SEPTIN1 SERINC2 SERPINA1 SGTA SIRAL1 SLAIN2 SLC17A4 SLC25A3 SLC26A6 SLC33A1 SLC38A1 SLC39A8 SLF1 SLPI SMARCC2 SMC1A SOWAHA SPACA7 SPARC SPIN2A SPINK14 SPSB1 SPTB SPTBN1 SRPRB
STAMBPL1 STRA8 STYX SUPT16H TCP11 THADA TMC7 TMEM184B TMEM186 TMEM229A TMEM54 TMX1 TNFAIP3 TNFRSF1B TNFRSF4 TNPO1 TNRC6A TNXB TPO TREML3P TRIM68 TRMT10C TSC22D3 TSEN2 TSPAN6
TTI1 TUBAL3 TUSC2 UBR3 UMPS UNC119B UNC5CL UPF1 USF3 USP25 UTP15 UTP20 UTRN WDFY2 WDR70 XPR1 YJU2B ZCRB1 ZFP36 ZFPM1 ZNF143 ZNF213 ZNF345 ZNF576 ZNF679
